abnormal noradrenaline level
Mus musculus (genes given as human orthologs), Harmonizome dataset MPO Gene-Phenotype Associations

aberrant amount of the hormone secreted by the adrenal medulla and acts as a neurotransmitter in the sympathetic peripheral nervous system and in some tracts of the CNS; noradrenaline is the demethylated biosynthetic precursor of epinephrine (Mammalian Phenotype Ontology, MP_0003964)

Link: http://www.informatics.jax.org/searches/Phat.cgi?id=MP:0003964
Set type: phenotype
Association: gene-phenotype associations from phenotyping studies of knockout mice
Measurement: association by various assays depending on phenotype

Genes (46):
MRAP2, ATP7A, VAV3, PHOX2B, CYP11A1, AGTR2, RORA, RNLS, LY6E, KL, TH, CACNA1A, PTS, EPAS1, VAV2, SPR, DBH, BRAF, CHGA, ADIPOQ, HTR1A, PRKN, PNMT, AGRP, TAAR1,
DDC, SLC18A2, EGLN3, NTF3, GNAS, STAT6, MAOA, TACR1, KCNJ6, UBR3, SLITRK1, CRH, BMAL1, NPAS2, NR4A2, PDC, ERBB3, MECP2, NR3C1, SLC6A2, FFAR3
